Gene set: DMS114 LUNG
Species: Homo sapiens
Database: Enrichr library Cancer Cell Line Encyclopedia
Set type: genes highly expressed in a cancer cell line relative to other lines
Resource: https://portals.broadinstitute.org/ccle/home

Genes (186):
FADD, TBX1, UTF1, PI15, HHIP, SLC38A4, ZC3H11D, TEX14, TRIM45, DPPA4, LOC148824, DPPA2, FTCDNL1, SLC7A3, LOC100128098, LOC100507468, GPC5, C2orf69, ZFP64, SKIDA1, CHD5, ZBTB8B, YJEFN3, RSPH9, KCNB1,
KIF25-AS1, BAG4, PPFIA1, HYKK, FZD8, COLGALT2, LRRC27, DNM3OS, RBFOX3, NUDT10, MMP21, DDHD2, BRF2, FOXE3, GABRA5, MRPL21, IZUMO2, MLLT10, SCN11A, LOC441666, TPCN2, CNOT3, ZFR2, LINC01816, GABRD,
SLC5A7, EPYC, KMT5B, CDH10, DCDC1, ZNF71, ZNF2, LHFPL4, LOC100505576, WBP2NL, ICMT-DT, RYR1, LOC338739, TCAM1P, VAMP1, MYOT, MMP10, TMEM59L, ASB11, SLC7A10, AKR1E2, LOC375196, GYG2, ZSCAN23, ASH2L,
TDRD10, MIR1915HG, PRSS50, NUDT17, ELP4, SYCE1, HGC6.3, KERA, LDHAL6A, IGHMBP2, ZNF418, GPRASP1, LSM1, SEC61A2, LOC145820, NSD3, LOC400680, HGSNAT, PEX19, HSF2, SALL4, ADAM2, BBS4, NR2F1, STGC3,
DENND10P1, ECEL1, COL14A1, TAF7L, LOC100506108, SEC14L4, LTO1, LTB4R2, LOC100132735, LTK, ODZ3, CIMAP3, SIX3, ZDHHC19, LRRC4, DPM1, EYA1, RBM46, SEMA3D, DNAJC24, PLPP5, PMCHL2, CNKSR2, ROBO2, ALX1,
NDUFS8, SLC43A2, IRS4, SYT6, CDIN1, CALHM6, TMEM88, SPATA2, FBLL1, CERS1, TRIM36, LRRC73, ZKSCAN7, GPRASP3, THAP8, S1PR1, HMX1, LOC100128292, CTCFL, CPT1A, GBX2, ZBTB17, FIGN, MAGEE2, CYP2E1,
LOC158572, DCN, SHE, LOC151121, PPP6R3, CFAP206, ADAMTS18, LOC100507461, OFCC1, LAMC3, CILP2, ZPLD1, LOC644246, PCDH9, M1AP, NDUFV1, ZDHHC15, RAPGEF2, SNX32, ACTN3, PAX6, CD36, ZNF625, HGF, GCG,
RGN, CLUL1, ANKRD35, LOC100505491, BDP1, DHX16, CCNB3, PDZRN4, FBXO44, ZNF135, PDE3A
